Organism: Bos taurus
Source: Gene Ontology annotations
Aspect: molecular function
Evidence codes: IEA electronic annotation

Genes annotated directly (1):
- FST (follistatin): enables, IEA

GO term: activin receptor antagonist activity
Interacting with an activin receptor complex to reduce the action of another ligand, the agonist. A receptor antagonist does not initiate signaling upon binding to a receptor, but instead blocks an agonist from binding to the receptor.
Identifier: GO:0038102
Parent terms: is a receptor antagonist activity
